# Imipramine

Organism: Homo sapiens
Source: Enrichr library IDG Drug Targets 2022
Set type: protein targets of a drug or compound
Resource: https://drugcentral.org/

Genes (53):
GRIN2B, GRIN3B, DRD5, KCNH2, HTR4, GRIN2D, ADORA3, SCN1A, DRD2, SLC22A1, ADRA2C, HTR5A, SCN3A, HTR1B, CHRM1, ADRA1D, ADRA2A, HTR3A, SLC6A2, PRNP, HRH1, HTR2B, DRD1, CHRM5, ADRA1A,
SIGMAR1, CHRM2, GRIN2C, CHRM4, DRD4, SLC22A2, SLC6A3, HTR6, GRIN1, HTR1F, ADRA2B, HTR3B, DRD3, KCNH1, GRIN2A, SCN2A, ADRA1B, HTR1A, GRIN3A, HTR2A, CHRM3, HTR1D, SMPD1, KCNJ5, SLC6A4,
HTR2C, KCNJ6, HTR7
